Gene list: serous cell
Species: Homo sapiens
Database: Harmonizome dataset TISSUES Text-mining Tissue Protein Expression Evidence Scores
Description: A cell, especially of the salivary gland, that secretes a watery or thin albuminous fluid, as opposed to a mucous cell. (BRENDA Tissue and Enzyme Source Ontology, BTO_0003687)
Set type: tissue
Association: protein-tissue associations from automated text-mining of biomedical literature
Measurement: association by text-mining

Genes (108):
- LYZ (lysozyme)
- LTF (lactotransferrin)
- CFTR (CF transmembrane conductance regulator)
- MUC7 (mucin 7, secreted)
- CA6 (carbonic anhydrase 6)
- STATH (statherin)
- MUC5B (mucin 5B, oligomeric mucus/gel-forming)
- BPIFA1 (BPI fold containing family A member 1)
- BPIFA2 (BPI fold containing family A member 2)
- CMA1 (chymase 1)
- VIP (vasoactive intestinal peptide)
- CA2 (carbonic anhydrase 2)
- SLPI (secretory leukocyte peptidase inhibitor)
- MUC4 (mucin 4, cell surface associated)
- ABO (ABO, alpha 1-3-N-acetylgalactosaminyltransferase and alpha 1-3-galactosyltransferase)
- SFTPA2 (surfactant protein A2)
- CST4 (cystatin S)
- ELANE (elastase, neutrophil expressed)
- CTSG (cathepsin G)
- ALB (albumin)
- KCNE3 (potassium voltage-gated channel subfamily E regulatory subunit 3)
- AQP5 (aquaporin 5)
- KCNK1 (potassium two pore domain channel subfamily K member 1)
- PLAAT1 (phospholipase A and acyltransferase 1)
- ANO1 (anoctamin 1)
- SFTPA1 (surfactant protein A1)
- MUC19 (mucin 19, oligomeric (gene/pseudogene))
- KCNN4 (potassium calcium-activated channel subfamily N member 4)
- GOPC (golgi associated PDZ and coiled-coil motif containing)
- KNG1 (kininogen 1)
- KCNQ1 (potassium voltage-gated channel subfamily Q member 1)
- MME (membrane metalloendopeptidase)
- TAC1 (tachykinin precursor 1)
- AZGP1 (alpha-2-glycoprotein 1, zinc-binding)
- EPYC (epiphycan)
- FCGBP (Fc gamma binding protein)
- FUT2 (fucosyltransferase 2 (H blood group))
- SERPINA1 (serpin family A member 1)
- KCNK5 (potassium two pore domain channel subfamily K member 5)
- CST2 (cystatin SA)
- TFF1 (trefoil factor 1)
- MUC1 (mucin 1, cell surface associated)
- TFF3 (trefoil factor 3)
- CST1 (cystatin SN)
- KLK1 (kallikrein 1)
- SCNN1G (sodium channel epithelial 1 subunit gamma)
- CA3 (carbonic anhydrase 3)
- KRT2 (keratin 2)
- SERPINB2 (serpin family B member 2)
- SCNN1A (sodium channel epithelial 1 subunit alpha)
- MUC2 (mucin 2, oligomeric mucus/gel-forming)
- SLC4A4 (solute carrier family 4 member 4)
- PPOX (protoporphyrinogen oxidase)
- BSND (barttin CLCNK type accessory subunit beta)
- NPS (neuropeptide S)
- CLCN6 (Cl-/H+ antiporter 6)
- FOXA3 (forkhead box A3)
- PIP (prolactin induced protein)
- TFF2 (trefoil factor 2)
- KCNJ16 (potassium inwardly rectifying channel subfamily J member 16)
- MAML2 (mastermind like transcriptional coactivator 2)
- ST3GAL3 (ST3 beta-galactoside alpha-2,3-sialyltransferase 3)
- SFTPD (surfactant protein D)
- KCNQ5 (potassium voltage-gated channel subfamily Q member 5)
- LCN1 (lipocalin 1)
- CD79A (CD79a molecule)
- KCNK6 (potassium two pore domain channel subfamily K member 6)
- MUC6 (mucin 6, oligomeric mucus/gel-forming (gene/pseudogene))
- CLCNKB (chloride voltage-gated channel Kb)
- KCNE2 (potassium voltage-gated channel subfamily E regulatory subunit 2)
- ARID1A (AT-rich interaction domain 1A)
- KCNQ3 (potassium voltage-gated channel subfamily Q member 3)
- SPDEF (SAM pointed domain containing ETS transcription factor)
- KCNQ4 (potassium voltage-gated channel subfamily Q member 4)
- SALL1 (spalt like transcription factor 1)
- RCAN1 (regulator of calcineurin 1)
- ST3GAL4 (ST3 beta-galactoside alpha-2,3-sialyltransferase 4)
- SCGB1A1 (secretoglobin family 1A member 1)
- KCNK2 (potassium two pore domain channel subfamily K member 2)
- PIK3CA (phosphatidylinositol-4,5-bisphosphate 3-kinase catalytic subunit alpha)
- SIGLEC10 (sialic acid binding Ig like lectin 10)
- NAGA (alpha-N-acetylgalactosaminidase)
- HEXD (hexosaminidase D)
- ACP3 (acid phosphatase 3)
- BMP1 (bone morphogenetic protein 1)
- MUC3A (mucin 3A, cell surface associated)
- GRP (gastrin releasing peptide)
- P2RY6 (pyrimidinergic receptor P2Y6)
- GLB1 (galactosidase beta 1)
- DEFB1 (defensin beta 1)
- CLCN3 (Cl-/H+ antiporter 3)
- NONO (non-POU domain containing octamer binding)
- DMBT1 (deleted in malignant brain tumors 1)
- CPN1 (carboxypeptidase N subunit 1)
- SLC22A8 (solute carrier family 22 member 8)
- BMP6 (bone morphogenetic protein 6)
- AQP3 (aquaporin 3 (Gill blood group))
- HLA-E (major histocompatibility complex, class I, E)
- SERPINA4 (serpin family A member 4)
- TF (transferrin)
- ANXA1 (annexin A1)
- ENO2 (enolase 2)
- KRT5 (keratin 5)
- KRT8 (keratin 8)
- AQP4 (aquaporin 4)
- TAP1 (transporter 1, ATP binding cassette subfamily B member)
- CYP1A2 (cytochrome P450 family 1 subfamily A member 2)
- CST3 (cystatin C)
